positive regulation of autophagy (GO:0010508)
Drosophila melanogaster, FlyEnrichr library GO Biological Process 2018

Set type: genes annotated to a Gene Ontology biological process

Genes (24):
p53, Toll-7, Utx, gig, Nprl3, Tsc1, nero, hep, bsk, Traf6, Dcp-1, S6k, Nprl2, Debcl, hid, sima, Lerp, Buffy, Atg7, Atg101, Atg1, Wdr24, PEK, Sesn
